# enlarged cervical lymph nodes

Organism: Mus musculus
Source: Mouse Genome Informatics, Mammalian Phenotype annotations of single-gene genotypes

increased size of the lymph nodes found near the neck and shoulders

Genes whose perturbation gives this phenotype (8):
- Prkch (protein kinase C, eta): Prkch<tm1.2Gasc>/Prkch<tm1.2Gasc> PMID:22155788
- Cxcr2 (C-X-C motif chemokine receptor 2): Cxcr2<tm1Mwm>/Cxcr2<tm1Mwm> PMID:8036519
- Polb (polymerase (DNA directed), beta): Polb<tm1.1Jbsw>/Polb<tm1.1Jbsw> PMID:24388753; Polb<tm1.1Jbsw>/Polb<+> PMID:24388753
- Il6st (interleukin 6 signal transducer): Il6st<tm1Thir>/Il6st<tm1Thir> PMID:10661409
- C9orf72 (C9orf72, member of C9orf72-SMCR8 complex): C9orf72<tm1Lagi>/C9orf72<tm1Lagi> PMID:27112497; C9orf72<tm1Eggn>/C9orf72<tm1Eggn> PMID:27412785; C9orf72<em1Eggn>/C9orf72<em1Eggn> PMID:27412785
- Cdkn1a (cyclin dependent kinase inhibitor 1A): Cdkn1a<tm1Tyj>/Cdkn1a<tm1Tyj> PMID:10655105
- Traf3ip2 (TRAF3 interacting protein 2): Traf3ip2<tm1.1Lix>/Traf3ip2<tm1.1Lix> PMID:22585710
- Ikzf1 (IKAROS family zinc finger 1): Ikzf1<tm1Kge>/Ikzf1<+> PMID:7585946

Identifier: MP:0008542
Synonyms: increased cervical lymph node size
Parent terms: is a abnormal cervical lymph node morphology
